# KMT2A (lysine methyltransferase 2A)

Organism: Homo sapiens
Source: ChEA3, GTEx co-expression library
Content: the 300 genes whose expression follows the factor's most closely across GTEx samples

Co-expressed genes (300):
NSD3, BPTF, WAC, LUC7L3, SPEN, CROCCP3, PHIP, SETD5, PNISR, CPSF6, SKI, RBFOX2, ZNF37BP, KMT2E, DOP1A, PRRC2B, PHF2, LINC01772, CHD6, HECTD4, SPIN3, POGZ, ZNF337, JMJD1C, ASH1L,
ATRX, LRCH1, POU2F1, SYNE1, MECP2, C2CD5, BDP1, ZNF493, ZNF528, CPLANE1, MPHOSPH8, ZNF793, PRPF39, RALGAPA1, MAP3K12, UHRF2, ZNF286B, TNRC6A, SMARCC2, BLTP1, ZNF461, CEP295, ZNF248, EZH1, SLC24A5,
TOP2B, RSF1, TSC1, PCDHA2, SEPTIN7P2, CREBZF, ZFP14, ZBED8, MTCL2, ZNF519, MED23, ZNF439, RUNX1T1, PLCG1, GPALPP1, SRRM1, ZNF767P, LATS1, KDM4C, TXNDC16, ZNF704, ZNF549, TRIM52, SDHC, U2SURP,
TAS2R4, ZNF175, OGA, CAPRIN2, EML5, EMC8, MRNIP, BICRAL, DMTF1, ZNF785, RBM25, GPRASP1, TRIM3, LAMTOR2, ZNF521, YTHDC1, MON2, TMSB15B, ANKRD36, ANKRD6, LRCH3, ARHGEF7, PKD1, ZNF34, PRRT2,
EXOSC10, MRPS11, PLCB4, ZBTB4, ZNF445, KIAA1614, SFXN3, RTL5, PTCHD1, USP45, SUN1, TRANK1, RUFY2, BICD1, EP400, ZNF638, ZRANB2, SLC26A10P, GOLGA8A, ARGLU1, ZNF37A, DGKE, PUM2, VAMP4, CELF1,
KMT2C, BCLAF1, ZNF382, PCDHB18P, CEP120, ZNF347, MTCL1, ARID4B, LINC00304, MRPL12, ZFP30, ARVCF, ZIC3, PCDHA3, PURB, ZNF532, ANAPC11, DTX3, REV1, ATN1, ANKS6, ZNF781, KIDINS220, CLK4, ZBTB41,
DHRS7B, RBM33, BRAF, SENP7, GNG5, COL13A1, PTRHD1, STARD4-AS1, TAS2R5, MRPS12, KRABD5, GARNL3, MIB1, ZNF471, ATP5MF, DAB2IP, NISCH, ZNF157, ZFP37, SRSF11, NKTR, ZNF250, ZKSCAN8, CNPY1, MAB21L1,
CERS5, MICAL3, TMC2, NDUFA2, PAXBP1, SNRNP70, TNRC6C, PRR12, TAF10, SHPRH, MRPL47, ZSCAN26, SLC35F4, ZNF251, ROMO1, RBFADN, C20orf204, WSCD2, ZDHHC17, WDR19, CCNT2, VPS13C, ZNF83, CACNA1A, CEP290,
ALS2, ZNF790-AS1, MED13L, HNRNPH3, PHC1, MDGA1, BOD1L1, PLXNA3, NRXN3, EMSY, PLEKHA8, ZNF660, SLC25A27, SKOR1, HNRNPDL, TOMM22, PSMB7, XKR7, ATP8B2, MRPL28, ZNF483, POU6F1, GTF3C6, BLOC1S1, BARHL2,
ZNF702P, TAF1, ZNF841, ZIC5, DDX17, KPNA5, LAMTOR5, PER3, EN2, NYNRIN, SDHAF2, SF3B5, ZIC4, MINDY2, KCNK9, LAMTOR1, TAS2R14, MYT1, LAS1L, USP48, TLE2, MORN1, SHF, CROCC, MRPS15,
ZNF12, TXNL4A, MIR124-1HG, TRMT10B, C20orf203, DROSHA, HECTD2, SSBP2, CTDSPL2, ANKRD36B, ZIC2, EPM2AIP1, STRC, CEP44, NF1, PPFIA4, CRTAM, FAM66C, ADAM22, PAXIP1, RPRD2, GABRA6, EMC3, PDE6C, ZNF540,
TFAP2E, HNRNPA1L2, CCNI, NRIP2, RAPGEF6, CCDC175, TMEM145, SLC26A5, UNCX, ZNF512, POP4, ARMCX4, VSX1, KIAA0087, SMIM12, MICOS13, ZNF510, MAPK8IP3, RUSC1, MRPL51, TUFM, PAX6, LENG8, ING5, RBM26
